GO term: cytoskeleton-dependent intracellular transport
Species: Arabidopsis thaliana
Database: Gene Ontology annotations
Description: The directed movement of substances along cytoskeletal fibers such as microfilaments or microtubules within a cell.
Identifier: GO:0030705
Parent terms: is a intracellular transport
Child terms with annotated genes: transport along microtubule (1); actin filament-based transport (4); vesicle cytoskeletal trafficking (1)
Aspect: biological process
Evidence codes: IBA biological aspect of ancestor; IDA direct assay

Genes annotated directly (1):
- FRA1 (P-loop containing nucleoside triphosphate hydrolases superfamily protein): involved in, IDA PMID:25600279; IDA PMID:25646318

Genes annotated directly: involved in, IBA (26):
- ARK2 (armadillo repeat kinesin 2)
- ARK3 (armadillo repeat kinesin 3)
- AT1G18550 (ATP binding microtubule motor family protein)
- AT1G20060 (ATP binding microtubule motor family protein)
- AT1G21730 (P-loop containing nucleoside triphosphate hydrolases superfamily protein)
- AT1G55550 (P-loop containing nucleoside triphosphate hydrolases superfamily protein)
- AT2G21380 (Kinesin motor family protein)
- AT3G12020 (P-loop containing nucleoside triphosphate hydrolases superfamily protein)
- AT3G20150 (Kinesin motor family protein)
- AT3G49650 (P-loop containing nucleoside triphosphate hydrolases superfamily protein)
- AT3G63480 (ATP binding microtubule motor family protein)
- AT4G14330 (P-loop containing nucleoside triphosphate hydrolases superfamily protein)
- AT4G39050 (Kinesin motor family protein)
- AT5G02370 (ATP binding microtubule motor family protein)
- AT5G06670 (P-loop containing nucleoside triphosphate hydrolases superfamily protein)
- AT5G23910 (ATP binding microtubule motor family protein)
- AT5G27550 (P-loop containing nucleoside triphosphate hydrolases superfamily protein)
- AT5G27950 (P-loop containing nucleoside triphosphate hydrolases superfamily protein)
- ATK1 (kinesin 1)
- ATK2 (kinesin 2)
- ATK3 (kinesin 3)
- ATK5 (kinesin 5)
- KINESIN-12B (phragmoplast-associated kinesin-related protein)
- MRH2 (Armadillo/beta-catenin repeat family protein / kinesin motor family protein)
- PAKRP1 (phragmoplast-associated kinesin-related protein 1)
- ZWI (kinesin-like calmodulin-binding protein (ZWICHEL))

Further genes annotated to more specific terms (4):
- PMI1 (plastid movement impaired1)
- AT5G20610 (EEIG1/EHBP1 protein amino-terminal domain protein)
- KAC2 (kinesin like protein for actin based chloroplast movement 2)
- KAC1 (kinesin like protein for actin based chloroplast movement 1)
